GPC1 (Homo sapiens): relations recorded in curated interaction databases

GPC1 interacts with ACE2 (BioGRID) [PMID 36057605]; ADAM10 (BioGRID) [PMID 27576135]; AHCY (IntAct/BioGRID) [PMID 27576135, 28877994]; ALK (BioGRID) [PMID 33961781]; ANXA1 (BioGRID) [PMID 27576135]; APP (HPRD) [PMID 15084524]; ATP2B4 (IntAct/BioGRID) [PMID 28514442, 33961781]; ATP6AP1 (BioGRID) [PMID 27576135]; BSG (BioGRID) [PMID 27576135]; CALCOCO2 (BioGRID) [PMID 33545068]; CAMKV (IntAct/BioGRID) [PMID 28514442, 32707033, 33961781]; CANX (BioGRID) [PMID 27576135]; CAP1 (BioGRID) [PMID 27576135]; CAPRIN1 (BioGRID) [PMID 27576135]; CAVIN1 (BioGRID) [PMID 33961781]; CBX1 (IntAct/BioGRID) [PMID 26496610]; CCT3 (BioGRID) [PMID 27576135]; CCT6A (BioGRID) [PMID 27576135]; CD44 (BioGRID) [PMID 27576135]; CDH1 (BioGRID) [PMID 27576135]; CDH3 (BioGRID) [PMID 27576135]; CEACAM7 (BioGRID) [PMID 33961781]; CGRRF1 (BioGRID) [PMID 33961781]; CLIC1 (BioGRID) [PMID 27576135]; CLU (BioGRID) [PMID 27576135].
GPC1 interacts with CMPK1 (BioGRID) [PMID 27576135]; COL18A1 (HPRD) [PMID 11336704]; CRIPTO (IntAct) [PMID 19013461]; CTNNB1 (BioGRID) [PMID 27684187]; CTTN (IntAct/BioGRID) [PMID 27576135, 28877994]; DAG1 (IntAct/BioGRID) [PMID 27576135, 30914516]; DAXX (BioGRID) [PMID 33961781]; DSG2 (BioGRID) [PMID 27576135]; DUX4L9 (IntAct) [PMID 26816005]; EEF1B2 (BioGRID) [PMID 27576135]; EEF1D (BioGRID) [PMID 27576135]; EEF1G (BioGRID) [PMID 27576135]; EIF3B (BioGRID) [PMID 27576135]; EIF4B (BioGRID) [PMID 27576135]; ERH (BioGRID) [PMID 27576135]; ERMAP (BioGRID) [PMID 33961781]; ERMP1 (BioGRID) [PMID 33961781]; EZH2 (BioGRID) [PMID 36517590]; FAM20B (IntAct) [PMID 25331875]; FANCE (IntAct/BioGRID) [PMID 28514442, 33961781]; FGF1 (IntAct/BioGRID) [PMID 26186194, 28514442, 33961781]; FGF4 (BioGRID) [PMID 33961781]; FGFBP1 (BioGRID) [PMID 27576135]; FKBP1A (BioGRID) [PMID 27576135]; FKBP4 (BioGRID) [PMID 27576135].
GPC1 interacts with FLNA (BioGRID) [PMID 27576135]; FLNB (BioGRID) [PMID 27576135]; FLVCR1 (BioGRID) [PMID 33961781]; FMR1 (IntAct) [PMID 32525608]; FOLR1 (BioGRID) [PMID 34185411]; FSTL1 (IntAct) [PMID 20860622]; G3BP1 (BioGRID) [PMID 27576135]; GPR179 (IntAct) [PMID 30282023]; GPR183 (IntAct/BioGRID) [PMID 26186194, 28514442, 33961781]; GRN (BioGRID) [PMID 27576135]; H1-3 (BioGRID) [PMID 27576135]; HADHA (BioGRID) [PMID 33961781]; HADHB (IntAct/BioGRID) [PMID 28514442, 33961781]; HBEGF (BioGRID) [PMID 27576135, 33961781]; HDAC6 (BioGRID) [PMID 35676659]; HINT1 (BioGRID) [PMID 27576135]; HLA-A (BioGRID) [PMID 27576135]; HMGA1 (BioGRID) [PMID 27576135]; HNRNPA0 (BioGRID) [PMID 27576135]; HNRNPD (BioGRID) [PMID 27576135]; HNRNPK (BioGRID) [PMID 27576135]; HNRNPR (BioGRID) [PMID 27576135]; HNRNPU (BioGRID) [PMID 27576135]; HSPA4 (BioGRID) [PMID 27576135]; HSPA9 (BioGRID) [PMID 27576135].
GPC1 interacts with ILF3 (BioGRID) [PMID 27576135]; ITGA3 (BioGRID) [PMID 27576135]; ITGB1 (BioGRID) [PMID 27576135]; ITGB4 (BioGRID) [PMID 27576135]; LAMA3 (BioGRID) [PMID 27576135]; LAMB3 (BioGRID) [PMID 27576135]; LAMC2 (BioGRID) [PMID 27576135]; LMNA (BioGRID) [PMID 27576135, 32344865]; LRRTM3 (BioGRID) [PMID 33961781]; LRRTM4 (BioGRID) [PMID 33961781]; MAPRE1 (BioGRID) [PMID 27576135]; MDH1 (BioGRID) [PMID 27576135]; MYC (BioGRID) [PMID 29467282]; NAP1L1 (BioGRID) [PMID 27576135]; NAPA (IntAct) [PMID 28877994]; NAPG (IntAct) [PMID 28877994]; NCBP3 (IntAct) [PMID 26382858]; NCL (BioGRID) [PMID 27576135]; NHERF1 (BioGRID) [PMID 27576135]; NPM1 (BioGRID) [PMID 27576135]; NSFL1C (BioGRID) [PMID 27576135]; NUPR1 (BioGRID) [PMID 32780723]; OAF (BioGRID) [PMID 27576135]; ODAPH (IntAct/BioGRID) [PMID 28514442]; PDGFA (BioGRID) [PMID 27576135].
GPC1 interacts with PDPK1 (IntAct/BioGRID) [PMID 31980649, 32707033]; PECAM1 (IntAct) [PMID 24497640]; PFDN5 (BioGRID) [PMID 22863883]; PGK1 (BioGRID) [PMID 27576135]; PHGDH (IntAct) [PMID 28877994]; PIK3CA (IntAct) [PMID 34591642]; PLAU (BioGRID) [PMID 27576135]; PLEC (BioGRID) [PMID 27576135]; PLEKHA7 (IntAct) [PMID 28877994]; PLIN3 (BioGRID) [PMID 27576135]; PPA1 (BioGRID) [PMID 27576135]; PPIA (BioGRID) [PMID 27576135]; PPIB (BioGRID) [PMID 27576135]; PRDX5 (BioGRID) [PMID 27576135]; PRG2 (BioGRID) [PMID 33961781]; PRKCSH (BioGRID) [PMID 27576135]; PSAP (BioGRID) [PMID 27576135]; PTEN (BioGRID) [PMID 26561776, 30631154]; PTPRF (BioGRID) [PMID 27576135]; PYHIN1 (BioGRID) [PMID 28077445]; RAB7A (BioGRID) [PMID 27576135]; RACGAP1 (BioGRID) [PMID 27576135]; RACK1 (BioGRID) [PMID 27576135]; RARA (BioGRID) [PMID 27576135]; REL (BioGRID) [PMID 27609421].
GPC1 interacts with RMND1 (BioGRID) [PMID 33961781]; RNF4 (BioGRID) [PMID 29180619]; RPL11 (BioGRID) [PMID 27576135]; RPL12 (BioGRID) [PMID 27576135]; RPL13 (BioGRID) [PMID 27576135]; RPL14 (BioGRID) [PMID 27576135]; RPL23A (BioGRID) [PMID 27576135]; RPL27A (BioGRID) [PMID 27576135]; RPL6 (BioGRID) [PMID 27576135]; RPL7A (BioGRID) [PMID 27576135]; RPN1 (IntAct) [PMID 28877994]; RPRD1B (IntAct) [PMID 28877994]; RPS2 (BioGRID) [PMID 27576135]; RPS20 (BioGRID) [PMID 27576135]; RPS25 (BioGRID) [PMID 27576135]; RPS5 (BioGRID) [PMID 27576135]; RPSA (IntAct/BioGRID) [PMID 27576135, 28877994]; RRBP1 (IntAct) [PMID 28877994]; RSPRY1 (IntAct) [PMID 28877994]; RTN4R (BioGRID) [PMID 33961781]; S100A11 (BioGRID) [PMID 27576135]; S100A14 (BioGRID) [PMID 27576135]; S100A2 (BioGRID) [PMID 27576135]; S100A6 (BioGRID) [PMID 27576135]; SAFB (IntAct) [PMID 28877994].
GPC1 interacts with SDC4 (IntAct) [PMID 28877994]; SEC11A (IntAct/BioGRID) [PMID 28514442, 33961781]; SEC13 (IntAct) [PMID 28877994]; SEC23A (IntAct) [PMID 28877994]; SEC23B (IntAct) [PMID 28877994]; SEC24C (IntAct) [PMID 28877994]; SEH1L (IntAct) [PMID 28877994]; SEMA7A (IntAct) [PMID 28877994]; SEPHS1 (IntAct) [PMID 28877994]; SEPTIN2 (IntAct) [PMID 28877994]; SEPTIN7 (IntAct) [PMID 28877994]; SERPINH1 (IntAct) [PMID 28877994]; SET (IntAct) [PMID 28877994]; SETD1A (IntAct) [PMID 28877994]; SF1 (IntAct) [PMID 28877994]; SF3A1 (BioGRID) [PMID 27576135]; SFN (BioGRID) [PMID 27576135]; SFPQ (IntAct) [PMID 28877994]; SGF29 (IntAct) [PMID 28877994]; SGTA (IntAct) [PMID 28877994]; SH3GL1 (IntAct) [PMID 28877994]; SH3KBP1 (IntAct) [PMID 28877994]; SHKBP1 (IntAct) [PMID 28877994]; SIPA1L3 (IntAct) [PMID 28877994]; SLBP (IntAct) [PMID 28877994].
GPC1 interacts with SLFN11 (BioGRID) [PMID 33536335]; SLIT1 (HPRD) [PMID 10364234]; SLIT2 (BioGRID/HPRD) [PMID 11375980]; SMN1 (IntAct) [PMID 28877994]; SMN2 (IntAct) [PMID 28877994]; SMTN (IntAct) [PMID 28877994]; SNRNP70 (IntAct) [PMID 28877994]; SNW1 (IntAct) [PMID 28877994]; SNX9 (IntAct) [PMID 28877994]; SORBS1 (IntAct) [PMID 28877994]; SORBS2 (IntAct) [PMID 28877994]; SORD (BioGRID) [PMID 27576135]; SPCS1 (BioGRID) [PMID 33961781]; SPCS2 (IntAct/BioGRID) [PMID 28514442, 33961781]; SPCS3 (BioGRID) [PMID 33961781]; SPINT1 (IntAct) [PMID 28877994]; SPTAN1 (IntAct) [PMID 28877994]; SPTBN1 (IntAct) [PMID 28877994]; SQSTM1 (IntAct/BioGRID) [PMID 28877994, 33545068]; SRC (IntAct) [PMID 28877994]; SRP14 (BioGRID) [PMID 33961781]; SRP9 (BioGRID) [PMID 35271311]; SRRM2 (IntAct) [PMID 28877994]; SRRT (IntAct) [PMID 28877994]; SRSF2 (BioGRID) [PMID 27576135].
GPC1 interacts with SSR1 (IntAct) [PMID 28877994]; STC2 (BioGRID) [PMID 27576135]; STIP1 (BioGRID) [PMID 27576135]; STMN1 (BioGRID) [PMID 27576135]; STOML2 (IntAct) [PMID 28877994]; STON2 (IntAct) [PMID 28877994]; STRAP (BioGRID) [PMID 27576135]; SYNCRIP (BioGRID) [PMID 27576135]; TACSTD2 (BioGRID) [PMID 27576135]; TARS1 (BioGRID) [PMID 27576135]; TAX1BP1 (BioGRID) [PMID 33545068]; TGOLN2 (BioGRID) [PMID 35696571]; TMEM214 (IntAct/BioGRID) [PMID 28514442, 33961781]; TMEM245 (IntAct/BioGRID) [PMID 28514442, 33961781]; TPD52L2 (BioGRID) [PMID 27576135]; TPI1 (BioGRID) [PMID 27576135]; TPM3 (BioGRID) [PMID 27576135]; TRIM25 (BioGRID) [PMID 29117863]; TRIM67 (BioGRID) [PMID 36215168]; TUB (BioGRID) [PMID 33961781]; TXNDC5 (BioGRID) [PMID 27576135]; UBC (BioGRID) [PMID 27576135]; UCHL3 (BioGRID) [PMID 27576135]; USP3 (IntAct/BioGRID) [PMID 28514442, 33961781]; VEGFA (BioGRID/HPRD) [PMID 10196157].
GPC1 interacts with WDR77 (BioGRID) [PMID 27576135]; WNT2 (BioGRID) [PMID 33961781]; XYLT2 (IntAct/BioGRID) [PMID 28514442, 33961781]; YBX1 (BioGRID) [PMID 27576135]; YWHAE (BioGRID) [PMID 27576135]; YWHAH (BioGRID) [PMID 27576135]; YWHAQ (BioGRID) [PMID 27576135]; ZBTB18 (IntAct) [PMID 35800763].